CGREF1 (Homo sapiens): relations recorded in curated interaction databases

CGREF1 interacts with ACTA2 (BioGRID) [PMID 33961781]; AQP6 (IntAct/BioGRID) [PMID 32296183]; B4GALT4 (BioGRID) [PMID 33961781]; BMP4 (BioGRID) [PMID 33961781]; CFTR (IntAct) [PMID 35156780]; CTSF (BioGRID) [PMID 33961781]; DAG1 (BioGRID) [PMID 33961781]; ESR1 (IntAct/BioGRID) [PMID 31527615]; GLB1L (BioGRID) [PMID 33961781]; HLA-DRA (BioGRID) [PMID 33961781]; HNRNPH1 (BioGRID) [PMID 26760575]; HS3ST1 (BioGRID) [PMID 33961781]; HSPA13 (BioGRID) [PMID 33961781]; IDUA (BioGRID) [PMID 33961781]; LMAN1 (BioGRID) [PMID 33961781]; METRN (BioGRID) [PMID 33961781]; MYO18A (BioGRID) [PMID 33961781]; OLFM2 (BioGRID) [PMID 33961781]; PDIA5 (BioGRID) [PMID 33961781]; PEX5 (BioGRID) [PMID 33961781]; PLEKHG3 (BioGRID) [PMID 33961781]; PPP1R9B (BioGRID) [PMID 33961781]; PTPRS (BioGRID) [PMID 33961781]; SEC22A (BioGRID) [PMID 33961781]; TGOLN2 (BioGRID) [PMID 35696571].
CGREF1 interacts with TNKS (BioGRID) [PMID 33961781]; TNKS2 (BioGRID) [PMID 33961781]; TOR1A (BioGRID) [PMID 33961781]; VGF (BioGRID) [PMID 33961781]; VWA1 (BioGRID) [PMID 33961781].